telomere maintenance via telomere lengthening
Arabidopsis thaliana, Gene Ontology annotations

Any process that contributes to the maintenance of proper telomeric length and structure by affecting and monitoring the activity of telomeric proteins and lengthening the telomeric DNA.

Identifier: GO:0010833
Parent terms: is a telomere maintenance
Child terms with annotated genes: telomere maintenance via telomerase (12)
Aspect: biological process
Evidence codes: IBA biological aspect of ancestor

Genes annotated directly (1):
- CTC1 (conserved telomere maintenance component 1): involved in, IBA

Further genes annotated to more specific terms (12):
- AT1G52950 (Nucleic acid-binding, OB-fold-like protein)
- AT2G05642 (Nucleic acid-binding, OB-fold-like protein)
- AT3G03920 (H/ACA ribonucleoprotein complex, subunit Gar1/Naf1 protein)
- AT4G19130 (Replication factor-A protein 1-like protein)
- AT5G18180 (H/ACA ribonucleoprotein complex, subunit Gar1/Naf1 protein)
- ATR (Ataxia telangiectasia-mutated and RAD3-like protein)
- RAD50 (DNA repair-recombination protein (RAD50))
- RPA1A (replication protein A 1A)
- RPA70B (RPA70-kDa subunit B)
- RPA70C (Replication factor-A protein 1-like protein)
- RPA70D (Replication factor-A protein 1-like protein)
- TERT (telomerase reverse transcriptase)
